DNA end binding
Saccharomyces cerevisiae S288C, Gene Ontology annotations

Binding to DNA ends exposed by the creation of double-strand breaks (DSBs).

Identifier: GO:0045027
Parent terms: is a DNA binding
Aspect: molecular function
Evidence codes: IBA biological aspect of ancestor; IDA direct assay; IMP mutant phenotype

Genes annotated directly (3):
- NHP10 (Nhp10p): enables, IDA PMID:19726587
- SPO11 (DNA topoisomerase (ATP-hydrolyzing)): enables, IDA (part of meiosis I) PMID:9039264
- NEJ1 (Nej1p): enables, IDA PMID:21149442; IDA (part of double-strand break repair via nonhomologous end joining; occurs in site of double-strand break) PMID:21149442; IMP PMID:31390569; IBA
